# hypertrophic cardiomyopathy 20

Organism: Homo sapiens
Source: Rat Genome Database disease ontology annotations
Evidence codes: IAGP association of genotype and phenotype; ISS sequence or structural similarity

A familial hypertrophic cardiomyopathy that has material basis in heterozygous mutation in the NEXN gene on chromosome 1p31.1.

Genes annotated directly (1):
- NEXN (nexilin F-actin binding protein): IAGP from ClinVar; IAGP from OMIM; IAGP from ClinVar PMID:17576681; 7 more

Identifier: DOID:0110326
Synonyms: cardiomyopathy familial hypertrophic 20; CMH20
Parent terms: is a familial hypertrophic cardiomyopathy
